# PMC2810662-gb-2009-10-11-r121-S6.XLSX-Sheet2-HOXA13 HOXA13

Organism: Homo sapiens
Source: Enrichr library Rummagene transcription factors
Set type: gene sets mined from supplementary tables of open-access papers
Resource: https://rummagene.com/

Genes (12):
- RARG (retinoic acid receptor gamma)
- EGR2 (early growth response 2)
- NFATC2 (nuclear factor of activated T cells 2)
- SP1 (Sp1 transcription factor)
- KLF4 (KLF transcription factor 4)
- PPARG (peroxisome proliferator activated receptor gamma)
- SNAI3 (snail family transcriptional repressor 3)
- FOXD1 (forkhead box D1)
- PRDM1 (PR/SET domain 1)
- SPIB (Spi-B transcription factor)
- MAFB (MAF bZIP transcription factor B)
- BCL6 (BCL6 transcription repressor)

Study: PMC2810662
